# myotonia congenita

Organism: Homo sapiens
Source: Rat Genome Database disease ontology annotations
Evidence codes: EXP inferred from experiment; IAGP association of genotype and phenotype; ISS sequence or structural similarity

A muscle tissue disease that is characterized by slow muscle relaxation associated with hyperexcitation of the muscle fibres.

Genes annotated directly (3):
- CLCN1 (chloride voltage-gated channel 1): EXP from CTD PMID:20399394; IAGP from ClinVar; IAGP from ClinVar PMID:10051520; 18 more
- SCN4A (sodium voltage-gated channel alpha subunit 4): EXP from CTD PMID:1316765; IAGP from ClinVar PMID:25741868
- MYH7 (myosin heavy chain 7): IAGP from ClinVar PMID:17576681

Further genes annotated to more specific terms (1):
- GH-LCR

Identifier: DOID:2106
Synonyms: Batten Turner congenital myopathy; Congenital Myotonia; Generalized Myotonia; Generalized Myotonias; myotonia levior; Thomsen and Becker disease
Parent terms: is a physical disorder; is a congenital myopathy; is a myotonic disease; is a Nervous System Heredodegenerative Disorders
Child terms with annotated genes: Becker disease (1); Thomsen disease (1); Potassium Aggravated Myotonia (2)
